Organism: Homo sapiens
Source: Enrichr library CellMarker Augmented 2021
Set type: marker genes of a cell type
Resource: http://biocc.hrbmu.edu.cn/CellMarker/

Genes (96):
CNKSR3, MIPOL1, INTU, ASB3, SHPRH, LCLAT1, WDPCP, ZNF562, GAN, BLOC1S6, ZNF471, ARHGAP28, BMS1P1, ADAMTSL3, COL28A1, TOR1AIP2, BRWD1, WTIP, ADAM32, RASEF, USP8, ZC3H14, SPATA6L, FRK, MAB21L3,
MYO9A, KIAA1328, KPNA5, REXO1L1P, PGM5P2, EPB41L4A, FER, PTGR2, OPHN1, CFAP69, STK3, CLN5, SPTLC3, NUBPL, SAR1B, NEDD4, FTO, LRRTM4, EFCAB6, TEX9, CYP3A5, RPAP2, CCDC122, RALGAPA1, TULP4,
AKAP9, ODF2L, PLEKHA5, L2HGDH, ACOT11, ASTN2, FAM228B, DOCK7, PCDHA4, FAM227A, CEP112, CFAP54, CSPG4P12, TRIP11, ALG11, SPINK9, TBC1D8B, MFSD11, UGGT2, ZBTB8A, TMEM45A, BMPR1A, MYLK3, EFHC1, CDKL5,
TBC1D32, FSIP2, ABCC9, STRN3, ZNF483, ZNF268, PCDHGA8, SRGAP1, TMEM212, CCDC90B, MORC4, ATP9B, TMEM67, CCDC144A, TMEM182, ORC4, FRAS1, SLC60A2, C4orf36, SLC35E3, PEAK1

Gene set: Enteroendocrine cell:Large Intestine
